# abnormal gamma-delta T cell differentiation

Organism: Mus musculus
Source: Mouse Genome Informatics, Mammalian Phenotype annotations of single-gene genotypes

atypical production of or inability to produce gamma-delta T cells, and/or accumulation of gamma-delta T cell precursors

Genes whose perturbation gives this phenotype (9):
- Cd247 (CD247 antigen): Cd247<tm2.1Lov>/Cd247<tm2.1Lov> PMID:22945921
- Il2rg (interleukin 2 receptor, gamma chain): Il2rg<tm1Cgn>/Y PMID:9334367
- Il7r (interleukin 7 receptor): Il7r<tm1Iku>/Il7r<tm1Iku> PMID:8692964
- Jag2 (jagged 2): Jag2<tm1Grid>/Jag2<tm1Grid> PMID:9531541
- Lat (linker for activation of T cells): Lat<tm1.1Mal>/Lat<tm1.1Mal> PMID:12065839; Lat<tm2.1Mal>/Lat<tm2.1Mal> PMID:12970761; Lat<tm3.1Mal>/Lat<tm3.1Mal> PMID:12970761; 1 more
- Rag2 (recombination activating gene 2): Rag2<tm1Mao>/Rag2<tm1Mao> PMID:12531919; Rag2<tm1Fwa>/Rag2<tm1Mao> PMID:12531919
- Tcrd (T cell receptor delta chain): Tcrd<tm1Mom>/Tcrd<tm1Mom> PMID:8381716
- Tcrd-V1 (T cell receptor delta, variable 1): Tcrd-V1<tm1Kjk>/Tcrd-V1<tm1Kjk> PMID:11034374
- Tcrg (T cell receptor gamma chain): Tcrg<tm2.1Dhr>/Tcrg<tm2.1Dhr> PMID:11911829

Identifier: MP:0008356
Synonyms: abnormal gamma-delta T lymphocyte differentiation; abnormal gamma-delta T-cell differentiation; abnormal gamma-delta T-lymphocyte differentiation
Parent terms: is a abnormal T cell differentiation; is a abnormal gamma-delta T cell morphology
